GO term: protein co-translational transfer of dolichol-linked oligosaccharide
Species: Rattus norvegicus
Database: Gene Ontology annotations
Description: A N-linked protein glycosylation process in which the preassembled dolichol-linked oligosaccharide precursor is transfered post-translationally to an asparagine residue within the motif Asn-X-Ser/Thr of the target protein. This is mediated by the OSTA complex.
Identifier: GO:0180058
Synonyms: protein cotranslational transfer of dolichol-linked oligosaccharide; protein N-linked glycosylation via asparagine, co-translational; protein N-linked glycosylation via asparagine, cotranslational
Parent terms: is a glycoprotein biosynthetic process; part of protein N-linked glycosylation
Aspect: biological process
Evidence codes: IEA electronic annotation; ISO sequence orthology

Genes annotated directly (2):
- Stt3a (STT3 oligosaccharyltransferase complex catalytic subunit A): involved in, IEA; ISO
- Stt3b (STT3 oligosaccharyltransferase complex catalytic subunit B): involved in, ISO
